# abnormal kidney epithelial cell primary cilium physiology

Organism: Mus musculus (genes given as human orthologs)
Source: Harmonizome dataset MPO Gene-Phenotype Associations
Set type: phenotype
Association: gene-phenotype associations from phenotyping studies of knockout mice
Measurement: association by various assays depending on phenotype

any functional anomaly of the non-motile primary cilia found on renal epithelial cells and thought to act as a mechanical sensor to detect renal tubular fluid; impaired mechanical response of primary cilia to physiological fluid flow, or abnormalities in intracellular Ca2+ increase in response to fluid stress may alter renal (tubular) cell proliferation and differentiation and lead to renal cyst formation (Mammalian Phenotype Ontology, MP_0011744)

Genes (1):
PKD1

Link: http://www.informatics.jax.org/searches/Phat.cgi?id=MP:0011744
